# Pax6

Organism: Mus musculus
Source: miEAA, miRTarBase mature

microRNAs (4):
- mmu-miR-291a-3p
- mmu-miR-294-5p
- mmu-miR-295-5p
- mmu-miR-7a-5p
